PD243803
Homo sapiens, Probes & Drugs

Targets (11):
- ALDH1A1 (aldehyde dehydrogenase 1 family member A1): biochemical pActivity 4.4
- BLM (BLM RecQ like helicase): biochemical pActivity 4.5
- CTDSP1 (CTD small phosphatase 1): biochemical pActivity 5.37
- DNMT1 (DNA methyltransferase 1): biochemical pActivity 4.84
- ERVW-1 (endogenous retrovirus group W member 1, envelope): biochemical pActivity 5.03
- KMT2A (lysine methyltransferase 2A): biochemical pActivity 4.45
- LMNA (lamin A/C): biochemical pActivity 5.0
- MAPT (microtubule associated protein tau): biochemical pActivity 4.4
- MCL1 (MCL1 apoptosis regulator, BCL2 family member): biochemical pActivity 5.11
- PKM (pyruvate kinase M1/2): biochemical pActivity 4.5
- POLB (DNA polymerase beta): biochemical pActivity 5.15
